Set: Kernicterus
Species: Homo sapiens
Database: Enrichr library Rare Diseases GeneRIF ARCHS4 Predictions
Set type: genes associated with a disease
Resource: https://www.ncbi.nlm.nih.gov/gene/about-generif

Genes (200):
TPPP, EPB41L1, GABRD, TMT1A, DAAM2, CADM3, HPCAL4, SPTA1, GPRC5B, SYN1, MAPK8IP2, SCN2B, ARG1, CALM1, DNAJC6, TGM1, CTNND2, PSD, BRSK1, PCDHGC3, ASPNAT, SLC6A17, TMEM63B, TFR2, DTNA,
FGF1, MT3, TOLLIP, CHD5, PGLYRP3, SLC17A7, RAPGEF4, SCD5, GABBR1, KRT16, GRIN1, ATP2B2, AQP4, CPLX1, TMEM151B, TEF, CDSN, KIAA0513, MAPRE3, TMEM59L, ATP1A2, MOG, SNAP25, ACSL6, SLC22A17,
FAIM2, GJB6, S100A7A, CAMK2B, AHSP, ARHGEF4, SLC8A2, STXBP1, DNAJB2, PPP2R5B, SYT11, MTURN, B3GAT1, APLP1, YPEL4, EPB42, NDRG4, S100A7, PNMA8B, HAPLN2, NDRG2, NCS1, KCNC1, SCAMP5, SLC6A1,
BLVRB, RPH3A, PRKAR1B, CORO2B, PHYHIP, PTGDS, SPTB, IL36G, TP53INP2, KIF1A, CLSTN3, SPTBN4, STX1B, BSN, ALOX12B, CEND1, GNAO1, FBXL16, PRR18, LMTK3, CSPG5, ANK1, CADM4, TUBB4A, SEC14L2,
MAG, RUNDC3A, KCNJ9, DBNDD2, RAB3A, KCNJ10, ATP1A3, ABCA2, CARNS1, NFASC, NECTIN1, CLIP3, SIRPA, TMCC2, NRXN2, CAMK2A, DNM1, LYNX1, TMBIM1, PDZD4, TMEM151A, PITPNM3, GPR37L1, SYN2, GDI1,
SEPTIN5, IFIT1B, PAQR6, MTSS2, HBD, CA1, MAPK8IP1, GYPA, RAP1GAP, KIF5A, IL36RN, PRNP, GAS7, PI3, IVL, ATP6V0A1, MAP1A, SYP, PACSIN1, MSI1, SLC25A18, CERS3, SNAP91, MOBP, TSPO2,
KRT6B, KRT6A, ATP1B2, SEPTIN4, SPRR1B, SLC1A2, TTYH2, KCNA2, MBP, ERMN, SERPINB13, VAMP2, SLC6A9, PPP2R2C, TMEM235, SNCB, TRIM29, RAB6B, NCDN, CNP, ERMAP, ALAD, WBP2, PLP1, OSBP2,
DLG4, SLC12A5, DSG3, THRA, CPLX2, KRT6C, PKP1, SYNGR1, KEL, SRCIN1, LYPD3, DMTN, ERFE, HCN2, SEPTIN3, PSD2, MGAT3, MAOB, IDS, FAT2, ABAT, TRIM10, SPRR1A, PLEKHB1, LGI3
